Organism: Rattus norvegicus
Source: Gene Ontology annotations
Aspect: molecular function
Evidence codes: IBA biological aspect of ancestor; IEA electronic annotation; ISO sequence orthology

Genes annotated directly (2):
- Cars1 (cysteinyl-tRNA synthetase 1): enables, IEA; IBA; ISO
- Cars2 (cysteinyl-tRNA synthetase 2, mitochondrial): enables, IEA; IBA; ISO

GO term: cysteine-tRNA ligase activity
Catalysis of the reaction: ATP + L-cysteine + tRNA(Cys) = AMP + diphosphate + L-cysteinyl-tRNA(Cys).
Identifier: GO:0004817
Synonyms: cysteinyl-tRNA synthetase activity
Parent terms: is a aminoacyl-tRNA ligase activity
